Organism: Homo sapiens
Source: DISEASES (Jensen lab), experiments channel; confidence from 1 to 5

Genes annotated directly: confidence 1, TIGA (41):
SLC25A26, MAML2, SLK, ZBTB16, CNEP1R1, MDM4, SEC61G, LRRN2, CRYGC, PDCD1, SOX8, TENT4B, HTR3A, CRYGB, CRYGD, CRYGA, RAVER2, NNMT, CACHD1, NEU4, ATG4B, IDH1, AKT3, C2orf80, FAM20C,
PIKFYVE, LRIG1, ING5, MTMR2, HEATR3, LMF1, NPAS3, SH3PXD2A, PIK3C2B, DTYMK, AKAP6, STN1, VTI1A, GAL3ST2, D2HGDH, JAK1

Genes annotated directly: confidence 2, TIGA (46):
ARCN1, ARFRP1, ATP1B2, BMAL2, C12orf71, CD68, CDKN2A, CDKN2B, CLPTM1L, DMRTA1, DNAH2, EFNB3, EGFR, EIF4A1, ETFA, FXR2, GMEB2, GSDMC, HELZ2, IFT46, ISL2, KMT2A, LIME1, MPDU1, MTAP,
PHLDB1, RTEL1, SAT2, SENP3, SHBG, SLC2A4RG, SLC6A18, SLC6A19, SOX15, STK38L, STMN3, TERT, TMEM25, TMEM266, TNFRSF6B, TP53, TREH, TTC36, WRAP53, ZBTB46, ZGPAT

Term: brain glioma
A brain cancer that has material basis in glial cells.
Identifier: DOID:0060108
Synonyms: Familial Glioma of Brain
Parent terms: is a brain cancer; is a high grade glioma
